Disease: retinitis pigmentosa 37
Species: Caenorhabditis elegans
Database: Alliance of Genome Resources disease annotations
Description: A retinitis pigmentosa that has material basis in mutation in the NR2E3 gene on chromosome 15q23.
Identifier: DOID:0110399
Synonyms: RP37
Parent terms: is a autosomal dominant disease; is a autosomal recessive disease; is a retinitis pigmentosa
Evidence codes: IEA electronic annotation

Associated genes (2):
- fax-1 (Nuclear hormone receptor family member fax-1): implicated via orthology, IEA based on NR2E3 (Hsa)
- nhr-111 (Nuclear hormone receptor family member nhr-111): implicated via orthology, IEA based on NR2E3 (Hsa)
